# adrenal gland development

Organism: Bos taurus
Source: Gene Ontology annotations
Aspect: biological process
Evidence codes: IBA biological aspect of ancestor; IEA electronic annotation

The process whose specific outcome is the progression of the adrenal gland over time, from its formation to the mature structure. This gland can either be a discrete structure located bilaterally above each kidney, or a cluster of cells in the head kidney that perform the functions of the adrenal gland. In either case, this organ consists of two cells types, aminergic chromaffin cells and steroidogenic cortical cells.

Genes annotated directly (1):
- NR0B1 (nuclear receptor subfamily 0 group B member 1): involved in, IBA; IEA

Genes annotated directly: involved in, IEA (6):
- CRHR1 (corticotropin releasing hormone receptor 1)
- DKK3 (dickkopf WNT signaling pathway inhibitor 3)
- SALL1 (spalt like transcription factor 1)
- STRA6 (signaling receptor and transporter of retinol STRA6)
- WNT4 (Wnt family member 4)
- WT1 (WT1 transcription factor)

Further genes annotated to more specific terms (2):
CITED2, INSM1

Identifier: GO:0030325
Parent terms: is a gland development; part of endocrine system development
Child terms with annotated genes: adrenal cortex development (1); adrenal chromaffin cell differentiation (1)
